Organism: Xenopus laevis
Source: Xenbase phenotype annotations

Genes whose perturbation gives this phenotype (2):
- fzd7.L (frizzled class receptor 7 L homeolog): morpholino injection PMID:23562607
- fzd7.S (frizzled class receptor 7 S homeolog): morpholino injection PMID:23562607

Phenotype: obsolete abnormally edematous foregut
Identifier: XPO:0115444
